Set: Neural crest tumor
Species: Homo sapiens
Database: Enrichr library Rare Diseases AutoRIF Gene Lists
Set type: genes associated with a disease
Resource: https://amp.pharm.mssm.edu/geneshot/

Genes (37):
PGLS KIDINS220 RASSF1 GDNF SDHD VIP DBH PHOX2B MITF DCX LIN28B KIF1A SSBP2 NGF STAT3 MYC CASP8 ALK NISCH SMS CASP3 CD99 FOS STMN2 MCAM
NGFR GFAP GNS MYCN SDHB PAX7 POMC PAX3 CRABP1 C6 STAT1 B4GALT1
